APOM (Homo sapiens): relations recorded in curated interaction databases

APOM interacts with ADAM21 (BioGRID) [PMID 33961781]; ADGRG6 (BioGRID) [PMID 33961781]; ADPGK (BioGRID) [PMID 33961781]; ASIC1 (BioGRID) [PMID 33961781]; B3GNT2 (BioGRID) [PMID 33961781]; BDH1 (BioGRID) [PMID 33961781]; CACNA2D2 (BioGRID) [PMID 33961781]; CDYL (IntAct/BioGRID) [PMID 28514442]; CLGN (BioGRID) [PMID 33961781]; CLPTM1 (BioGRID) [PMID 33961781]; CLSTN3 (BioGRID) [PMID 33961781]; CNNM3 (BioGRID) [PMID 33961781]; CNTNAP3 (IntAct/BioGRID) [PMID 28514442]; CNTNAP3B (BioGRID) [PMID 33961781]; CT45A2 (IntAct/BioGRID) [PMID 28514442, 33961781]; CYB5D2 (BioGRID) [PMID 33961781]; DCBLD2 (BioGRID) [PMID 33961781]; ENTPD6 (BioGRID) [PMID 33961781]; ESYT2 (BioGRID) [PMID 33961781]; GGT7 (BioGRID) [PMID 33961781]; GPX8 (BioGRID) [PMID 33961781]; HFE (BioGRID) [PMID 33961781]; HGH1 (IntAct/BioGRID/HPRD) [PMID 16169070]; HLA-A (IntAct) [PMID 28514442]; HLA-DQB1 (BioGRID) [PMID 33961781].
APOM interacts with HNF1A (BIND) [PMID 14988562]; HNF4A (BIND) [PMID 14988562]; HS6ST1 (BioGRID) [PMID 33961781]; HSPA13 (BioGRID) [PMID 33961781]; ITGA6 (BioGRID) [PMID 33961781]; ITGA7 (BioGRID) [PMID 33961781]; KLF6 (IntAct/BioGRID/HPRD) [PMID 16169070]; MR1 (BioGRID) [PMID 33961781]; PLXNA3 (BioGRID) [PMID 33961781]; PPM1B (BioGRID) [PMID 33961781]; SCNN1A (BioGRID) [PMID 33961781]; SEC11C (IntAct/BioGRID) [PMID 28514442, 33961781]; SEMA4C (BioGRID) [PMID 33961781]; SLC7A11 (BioGRID) [PMID 33961781]; TCTN3 (BioGRID) [PMID 33961781]; TMEM131L (BioGRID) [PMID 33961781]; TMEM67 (BioGRID) [PMID 33961781]; TUBB8 (BioGRID) [PMID 33961781]; USP16 (IntAct/BioGRID) [PMID 28514442, 33961781]; USP40 (BioGRID) [PMID 35605301].